# ectopic cleavage furrow early emb

Organism: Caenorhabditis elegans
Source: WormBase phenotype annotations

One or more cells of the early embryo (one-cell stage to four-cell stage) exhibit one or more cleavage furrows in locations not normally found in control cells.

Genes whose perturbation gives this phenotype (54):
- air-1 (Aurora kinase): (RNAi) WBPaper00005599
- cdc-48.1 (Transitional endoplasmic reticulum ATPase homolog 1): (RNAi) WBPaper00029405
- cdc-48.2 (Transitional endoplasmic reticulum ATPase homolog 2): (RNAi) WBPaper00029405
- cdl-1 (Histone RNA hairpin-binding protein): (RNAi) WBPaper00005599
- cin-4 (DNA topoisomerase-like protein cin-4): (RNAi) WBPaper00005599
- cyb-3 (G2/mitotic-specific cyclin-B3): (RNAi) WBPaper00005599
- cyk-4 (Rac GTPase-activating protein 1): (RNAi) WBPaper00005599
- dli-1 (Dynein light intermediate chain): (RNAi) WBPaper00005599; (RNAi) WBPaper00004901
- dut-1 (dUTP diphosphatase): (RNAi) WBPaper00005599
- F33D11.10 (RNA helicase): (RNAi) WBPaper00005599
- ify-1 (Securin-like protein): (RNAi) WBPaper00005599
- K07C11.11 (ncRNA): (RNAi) WBPaper00005599
- knl-2 (Kinetochore null protein 2): (RNAi) WBPaper00005599
- lig-1 (DNA ligase 1): (RNAi) WBPaper00005599
- lrr-1 (PIF1/LRR1 pleckstrin homology domain-containing protein): (RNAi) WBPaper00005599
- mbk-2 (Dual specificity tyrosine-phosphorylation-regulated kinase mbk-2): (RNAi) WBPaper00005599
- mcm-5 (DNA replication licensing factor mcm-5): (RNAi) WBPaper00005599
- mcm-6 (DNA replication licensing factor mcm-6): (RNAi) WBPaper00005599
- mel-28 (Protein mel-28): (RNAi) WBPaper00005599
- mfap-1 (Microfibrillar-associated protein 1): (RNAi) WBPaper00005599
- mix-1 (Mitotic chromosome and X-chromosome-associated protein mix-1): (RNAi) WBPaper00005599
- ndc-80 (Kinetochore protein ndc-80): (RNAi) WBPaper00005599
- npp-9 (Nuclear Pore complex Protein): (RNAi) WBPaper00005599
- pcn-1 (Proliferating cell nuclear antigen): (RNAi) WBPaper00005599
- pid-3 (Protein pid-3): (RNAi) WBPaper00005599
- pold-1 (DNA polymerase delta catalytic subunit): (RNAi) WBPaper00005599
- pri-1 (DNA primase small subunit): (RNAi) WBPaper00005599
- pri-2 (DNA primase large subunit): (RNAi) WBPaper00005599
- ptr-2 (SSD domain-containing protein): (RNAi) WBPaper00005599
- ran-3 (Regulator of chromosome condensation): (RNAi) WBPaper00005599
- rfc-1 (Replication factor C subunit 1): (RNAi) WBPaper00005599
- rfc-3 (Replication factor C subunit 3): (RNAi) WBPaper00005599
- rfc-4 (Replication factor C subunit 4): (RNAi) WBPaper00005599
- rfl-1 (NEDD8-activating enzyme E1 catalytic subunit): (allele) WBPaper00033469
- rga-3 (Rho-GAP domain-containing protein): (RNAi) WBPaper00005599
- rnr-1 (Ribonucleoside-diphosphate reductase large subunit): (RNAi) WBPaper00005599
- rpa-1 (putative replication factor A 73 kDa subunit): (RNAi) WBPaper00005599
- rpb-11 (putative DNA-directed RNA polymerase II subunit RPB11): (RNAi) WBPaper00005599
- rpn-9 (26S proteasome non-ATPase regulatory subunit 13): (RNAi) WBPaper00005599
- rsa-1 (Serine/threonine-protein phosphatase 2A regulatory subunit rsa-1): (RNAi) WBPaper00005599
- sds-22 (Protein phosphatase 1 regulatory subunit SDS22 homolog): (RNAi) WBPaper00005599
- smc-4 (Structural maintenance of chromosomes protein 4): (RNAi) WBPaper00005599
- spd-2 (Spindle-defective protein 2): (RNAi) WBPaper00005599
- spd-5 (Spindle-defective protein 5): (RNAi) WBPaper00005599
- spt-16 (FACT complex subunit spt-16): (RNAi) WBPaper00005599
- T04A8.7 (1,4-alpha-glucan branching enzyme): (RNAi) WBPaper00005599
- T24C4.5 (DNA primase): (RNAi) WBPaper00005599
- tac-1 (Transforming acid coiled-coil-containing protein 1): (RNAi) WBPaper00006061
- tbb-2 (Tubulin beta-2 chain): (allele) WBPaper00030892; (RNAi) WBPaper00038375
- tbg-1 (Tubulin gamma chain): (RNAi) WBPaper00005599
- top-2 (DNA topoisomerase 2 top-2): (RNAi) WBPaper00005599
- vrk-1 (Serine/threonine-protein kinase VRK1): (RNAi) WBPaper00005599
- ZK1127.5 (putative RNA 3'-terminal phosphate cyclase-like protein): (RNAi) WBPaper00005599
- zyg-9 (Zygote defective protein 9): (allele) WBPaper00030892; (RNAi) WBPaper00038375

Identifier: WBPhenotype:0002501
Parent terms: is a cleavage furrow defective early emb
